RNA NAD+-cap (NAD+-forming) hydrolase activity
Mus musculus, Gene Ontology annotations

Catalysis of the reaction: a 5'-end NAD+-phospho-ribonucleoside in mRNA + H2O = a 5'-end phospho-ribonucleoside in mRNA + H+ + NAD+.

Identifier: GO:0110152
Synonyms: RNA NAD-cap (NAD-forming) hydrolase activity
Parent terms: is a hydrolase activity, acting on acid anhydrides, in phosphorus-containing anhydrides; is a catalytic activity, acting on RNA
Aspect: molecular function
Evidence codes: IDA direct assay; IEA electronic annotation; ISO sequence orthology; ISS sequence or structural similarity

Genes annotated directly (2):
- Dxo (decapping exoribonuclease): enables, IDA PMID:28283058; IDA PMID:32374864; IEA; ISO
- Nudt16 (nudix hydrolase 16): enables, ISS; IEA
